Organism: Homo sapiens
Source: Harmonizome dataset GO Molecular Function Annotations 2023
Set type: molecular function
Association: gene-molecular function associations from curated gene annotations
Measurement: association by literature curation

Genes (2):
MAP2K7, MAP2K4

Gene set: JUN kinase kinase activity
Catalysis of the phosphorylation of tyrosine and threonine residues in a c-Jun NH2-terminal kinase (JNK), a member of a subgroup of mitogen-activated protein kinases (MAPKs), which signal in response to cytokines and exposure to environmental stress. JUN kinase kinase (JNKK) is a dual-specificity protein kinase kinase and requires activation by a serine/threonine kinase JUN kinase kinase kinase. (Gene Ontology, GO_0008545)
Link: http://amigo.geneontology.org/amigo/term/GO:0008545
